Cxcl11
Mus musculus, miEAA, miRTarBase mature

microRNAs (19):
mmu-miR-1981-5p, mmu-miR-291a-3p, mmu-miR-1971, mmu-miR-150-5p, mmu-miR-302d-3p, mmu-miR-302a-3p, mmu-miR-3110-5p, mmu-miR-302b-3p, mmu-miR-5127, mmu-miR-129-2-3p, mmu-miR-1896, mmu-miR-105, mmu-miR-295-3p, mmu-miR-5125, mmu-miR-294-3p, mmu-miR-3085-3p, mmu-miR-296-3p, mmu-miR-129-1-3p, mmu-miR-3064-5p
